Kinase: RIOK1 (RIO kinase 1)
Species: Homo sapiens
Database: KEA3, STRING library
Content: functional partners from STRING

Associated proteins (620):
COQ8B, AFG3L2, ABT1, PABPC4, CAMKK2, PRMT7, WDR36, RNPEPL1, ABCE1, ALAD, RPS12, PPIL4, H4C4, POLR3F, RREB1, ABCA6, GEMIN5, TRMT10B, PRKX, HNRNPL, DHX9, HASPIN, NMD3, ASPRV1, NIP7,
NUCLEOLIN, SDAD1, LY86, FTSJ3, MTOR, DBF4, H4C1, OSGEP, PPAN, PIK3C2G, MARK2, USP33, LSG1, LIX1, U2SURP, LARP1, GAPDHS, TBC1D2B, WDR75, RPS7, UTP18, UTP20, DIMT1, PIM1, NOP14,
PDPK1, SMTNL1, IL3, YARS1, PRKCI, TP73, CSDE1, STK38, PNMA8B, WDR74, SULT1A3, ABCA13, POLR2A, RNASEH2A, IPO4, RPL24, RPS15, TRMT10C, EEF1A1, HBS1L, GEMIN7, RBM34, TRMT61A, DHX15, CDYL,
PA2G4, GON7, NOP2, LYRM4, MKNK2, METTL1, RASGEF1A, DKC1, EIF6, IMP4, CDK11B, HCK, DUSP9, CHCT1, RWDD1, POLD3, H4C8, CSNK2A3, PWP1, RPS13, DDX27, POLR1B, PNO1, WDR26, RPS6KA2,
RPS5, RPP25, NSMAF, DCAF13, CWC27, PIK3C2A, IP6K1, RPS27A, GDI2, TRIM66, RRP12, NDUFAB1, CDK7, UNC119B, JAK3, GAK, EIF4A3, BCCIP, SECISBP2, CIB2, RPS25, WDR55, INTS11, UTP11, GEMIN6,
RPS2, SNRNP48, CAGE1, FBXO6, LACTB, CNIH1, DHPS, RBM19, ABCA4, FAU, PDCD2L, MRPS7, XPO1, TYW3, DDX59, H4C11, EIF5B, RPSA, RPL4, CDK10, DHX32, CDK20, TXNL4B, TRMT9B, DDX28,
RPS6, S100A11, YTHDC2, WDR45, POLR1E, EMG1, DDX56, UTP6, RPS14, DDX55, ATR, PRP4K, PFN2, RWDD4, RPS28, TP53RK, MRTO4, SNTG2, RPL35A, SLC35B3, RPS27, NUFIP1, H4C12, NOAZFP, MEN1,
BUD23, NSA2, RPL3, RPS17, ALKBH8, DHX33, DPEP3, GNL1, UTP23, NSD3, CDK1, COQ8A, SNU13, DUSP16, BOLA2B, FARP2, CAVIN2, GMPS, PLAC1, DPH2, CHD7, NIM1K, IMP3, NSD1, CAMKK1,
SBDS, DHX38, GPCPD1, CMSS1, SBSN, DMAC2, VOPP1, TPRKB, RPS24, RPF2, PAK1IP1, DDX39A, PIK3CD, MED23, EIF2S3, RRS1, BLOC1S5, VRK1, TXK, FYN, NEMP1, WDTC1, SLX9, PTBP1, GEMIN8,
RCHY1, PABPC1L, PDCD2, TDRD12, RBFOX1, DHX36, ABCA9, BBS10, PI4KA, SEC16A, REXO4, NOM1, SPO11, CHD8, RANBP1, ABCA8, FARS2, RTCB, NOP56, PITPNA, ASNS, KLHDC4, GNL2, DDX49, DDX60L,
NOL10, NOL6, WDR3, PSPH, H4C15, YARS2, RRP7A, RACK1, NOP9, UBE2S, GSPT2, RCL1, PRMT9, CSNK2A1, ASAH2B, RUVBL2, MED21, RANGAP1, SRP72, RPP14, RPL11, SNW1, TRMT1, ABCF2, LTV1,
DNAJC21, DHX37, IQSEC1, NHP2, NRN1L, GAR1, PUM3, RPS26, PELO, CDK5RAP1, NOP58, HNRNPLL, PLA2G4D, RPP21, TRMT61B, HEATR1, TDRP, UTP25, GTF2E2, TSLIG3A, TYW2, BRIX1, MAGOH, TFB2M, GPR149,
TGFBRAP1, ARHGAP20, ANAPC10, UTP4, PRPF6, H4C16, DDX60, GTPBP4, POC1A, BOLA2, DDX52, MOB2, DDX10, GPN1, MAPK12, G0S2, PDCD11, ABCA2, MTIF2, CEBPZ, LAS1L, RTCA, TAF9, RIOK2, MYC,
ZNHIT6, CDKAL1, DDX17, STK16, CDC123, MFAP5, EIF3J, ACP1, RRP1B, METTL27, RSL24D1, RPS15A, EFL1, BOP1, RPP30, VRK3, NAP1L1, PIK3CG, AK1, ITM2C, TSR3, SYK, ATP6V1D, RIOK3, CDK11A,
CDC14B, NGDN, HNRNPAB, ABCA7, TRMT10A, GNAQ, TBL3, LARP1B, UTP3, CCT5, AK5, DPH5, RBM23, PDLIM4, DDX51, TAF1C, BCKDK, PABPC3, GPATCH4, PES1, PPP1R3G, CDK12, POLR3D, RPRML, STRAP,
GRWD1, NRK, RPS10, ISG20L2, LARP4, PIK3CA, GEMIN2, NOC3L, TTBK2, UTP15, RPLP0, A1BG-AS1, HGH1, LAGE3, CDK13, GNL3, EBNA1BP2, SURF6, COPRS, FCF1, TRRAP, CARM1, NSUN6, TRUB2, RPP38,
OFCC1, DUSP8, EXOSC9, RRP36, DDX20, KRR1, ERMAP, RPS21, NPM1, LIX1L, METAP2, SET, SERBP1, CLNS1A, H4C3, SH3GL2, EMC2, GAPDH, PRPF8, EGFR, PRMT1, POLR1D, UNC119, WDR43, PIK3C3,
KDM1A, PRMT5, KSR1, RPS23, OSGEPL1, UTP14A, RRP1, AATF, SYNJ2, GALNT18, NOP53, FBL, BYSL, ABCA10, RPS16, H4C6, DYRK1A, SLC25A4, EMB, MED20, NIFK, CSNK2A2, SH3GL3, PRPF31, PINX1,
CHEK1, RPS4X, RPS29, SMU1, TINAGL1, RPS27L, EXOSC10, RSL1D1, CSNK1E, ASNSD1, CDC5L, CDKN3, TSR1, NLE1, EIF5, WDR77, H4C5, MAK16, POLR1A, WARS2, DQX1, RPS3A, MDN1, WDR12, DPH1,
NOC4L, RGS10, CSNK1D, DDX54, EIF1AX, TGS1, PTBP3, UROD, RPS3, ANKZF1, MAP3K9, TTBK1, TTC27, YRDC, C11orf68, EFTUD2, ARHGDIG, NOL11, PRMT3, ABCA12, GRPEL1, RAB23, PLK1, PTPDC1, RRP15,
DUSP23, NOB1, RUFY3, TP63, RIOX1, ADAT1, PWP2, TCP1, SNRNP200, DDX47, PIK3CB, PRMT6, FASTKD4, TRUB1, TAF6, PPIH, RABEP1, RPL6, RRP8, ADCK5, RPF1, IMPDH2, RPP40, EEF2, AKT1,
PAFAH2, IP6K2, RPL5, NAT10, MPHOSPH10, VWA8, NSD2, MAPK15, KCTD19, H4C14, MRM2, CHD6, MED4, RPS9, ELP3, PTBP2, MBP, HIVEP3, DDX5, ABCA3, RPS18, PRKDC, SBNO1, GPATCH2, ABCA1,
PABPC1, SMC3, PPM1B, RBM28, VRK2, RPS20, SETD9, CHD1, TOMM22, SLPI, TRMT6, WRAP53, FMR1NB, ABL2, MTREX, DDX24, DDX31, EIF2S2, PIK3C2B, SRP19, METAP1, KRI1, RPL15, UTP14C, POLR1F,
FTSJ1, RPL18, CUTA, RPS19, SMG1, TRMT1L, PRDM1, H4C13, EEF1E1, SMARCA4, DDX50, RPS8, ABCA5, H4C9, DDX18, GSPT1, ADCK1, DDX21, DUSP1, CDC14A, TSR2, EIF2AK4, ARL4A, NOC2L, RPS11,
GNL3L, GEMIN4, CHD9, IP6K3, TRMT112, SSR1, UPP1, ESF1, MYBBP1A, MTAP, LYAR, BMS1, MRPL18, H4C2, DHDH, CIRBP, HNRNPC, WDR46, PI4KB, RRP9
